Organism: Homo sapiens
Source: Human Protein Atlas

Genes (20):
ACMSD, AMD1, CSAD, DDC, GAD1, GAD2, GADL1, HDC, MLYCD, ODC1, PAICS, PCK1, PCK2, PDXDC1, PISD, PPCDC, UMPS, URAD, UROD, UXS1

Gene class: Decarboxylase
